Organism: Aspergillus nidulans FGSC A4
Source: Gene Ontology annotations
Aspect: biological process
Evidence codes: IBA biological aspect of ancestor; IEA electronic annotation

Genes annotated directly (2):
- ANIA_08985: involved in, IBA; IEA
- ANIA_05644 (hexadecenal dehydrogenase): involved in, IBA; IEA

Further genes annotated to more specific terms (24):
ANIA_01342, ANIA_07632, ANIA_05030, ANIA_06141, acuE, aldA, ANIA_07588, alcA, ANIA_00270, ANIA_08782, pyroA, ANIA_06840, ANIA_06796, ANIA_09443, alcR, tpiA, ANIA_05908, ANIA_02440, ANIA_00240, leu2A, ANIA_10290, ANIA_06113, acuD, AN11015

GO term: aldehyde metabolic process
The chemical reactions and pathways involving aldehydes, any organic compound with the formula R-CH=O, as carried out by individual cells.
Identifier: GO:0006081
Synonyms: aldehyde metabolism; alkanal metabolic process; alkanal metabolism
Parent terms: is a metabolic process
Child terms with annotated genes: acetaldehyde metabolic process (3); methylglyoxal metabolic process (2); glyceraldehyde-3-phosphate metabolic process (7); furaldehyde metabolic process (1); pyridoxal 5'-phosphate metabolic process (4); aldehyde biosynthetic process (6); aldehyde catabolic process (10); formaldehyde metabolic process (3); glyoxylate metabolic process (5)
